Organism: Gallus gallus
Source: miEAA, miRBase Chromosomes precursor

microRNAs (1):
gga-mir-7480-2

microRNA set: AADN04003518.1
